Organism: Homo sapiens
Source: Rat Genome Database disease ontology annotations
Evidence codes: IAGP association of genotype and phenotype

Genes annotated directly (1):
- GALNS (galactosamine (N-acetyl)-6-sulfatase): IAGP from ClinVar; IAGP from OMIM; IAGP from ClinVar PMID:10814710; 33 more

Disease: mucopolysaccharidosis IVA
A mucopolysaccharidosis IV characterized by intracellular accumulation of keratan sulfate and chondroitin-6-sulfate resulting in short stature, skeletal dysplasia, dental anomalies, and corneal clouding that has material basis in homozygous or compound heterozygous mutation in the GALNS gene on chromosome 16q24.3.
Identifier: DOID:0111391
Synonyms: GALNS deficiencies; GALNS Deficiency; GALNS-RELATED CONDITION; Morquio A Disease; Morquio Syndrome A; MPS4A
Parent terms: is a autosomal recessive disease; is a mucopolysaccharidosis IV
